Organism: Xenopus tropicalis
Source: Gene Ontology annotations
Aspect: biological process
Evidence codes: IBA biological aspect of ancestor; IEA electronic annotation

Genes annotated directly (6):
- polg (polymerase (DNA) gamma, catalytic subunit): acts upstream of or within, IEA | involved in, IBA
- rnaseh1 (ribonuclease H1): involved in, IBA
- LOC100493932 (ribonuclease H1-like): involved in, IBA
- rrm1 (ribonucleotide reductase M1): acts upstream of or within, IEA
- twnk (twinkle mtDNA helicase): acts upstream of or within, IEA | involved in, IBA
- polg2 (polymerase (DNA directed), gamma 2, accessory subunit): involved in, IBA

GO term: mitochondrial DNA replication
The process in which new strands of DNA are synthesized in the mitochondrion.
Identifier: GO:0006264
Synonyms: mtDNA replication; replication of mitochondrial DNA
Parent terms: is a DNA-templated DNA replication; is a mitochondrial DNA metabolic process
